# Schaaf-Yang syndrome

Organism: Homo sapiens
Source: Rat Genome Database disease ontology annotations
Evidence codes: IAGP association of genotype and phenotype; IEP expression pattern

A syndrome characterized by delayed psychomotor development, impaired intellectual development, hypotonia, and behavioral abnormalities that has material basis in heterozygous mutation in the maternally imprinted gene MAGEL2 on chromosome 15q11.2.

Genes annotated directly (2):
- MAGEL2 (MAGE family member L2): IAGP from ClinVar; IAGP from OMIM; IAGP from ClinVar PMID:24076603; 6 more
- CYFIP1 (cytoplasmic FMR1 interacting protein 1): IEP PMID:17435464

Identifier: DOID:0111715
Synonyms: Chitayat-Hall syndrome; distal arthrogryposis with hypopituitarism, mental retardation, and facial anomalies; MAGEL2-related condition; MAGEL2-related Prader-Willi-like syndrome; MAGEL2-related PWLS; Prader-Willi-like syndrome
Parent terms: is a distal arthrogryposis; is a intellectual disability; is a Prader-Willi syndrome; is a Craniofacial Abnormalities; is a hypopituitarism
